Uterus Female 30-39
Homo sapiens, Enrichr library GTEx Tissues V8 2023

Set type: genes expressed above or below average in a tissue or tissue sample
Resource: https://gtexportal.org/home/

Up-regulated or higher (100):
ADAM33, ADAMTS19, AKAP13, ALDH1A2, ATP2B4, AXIN2, BAG2, BNC2, CDKL1, CPXM1, CUX1, DCHS1, DPP6, EMX2, ENPP1, ESR1, FBXL22, FREM1, FRMD7, GAS1, GATA2, GJC1, GLI3, GNA14, GPR161,
GUCY1A2, HOXA10, HOXA11, HOXA6, HOXD10, HOXD11, HOXD3, HOXD4, HOXD9, HTR2B, HUNK, IL17RD, ISLR, ITGA11, KCNG1, KDR, KLHL13, LEFTY2, LINGO2, MASP1, MEIS1, MEIS3, MFAP2, MITF, MMP11,
MMP26, MOXD1, MRGPRF, OSR2, PAMR1, PBX1, PCDHB7, PGR, PLEKHH2, PMEL, PRLR, PTGER3, PTK7, RAB23, RAD51B, RAMP1, RAP2C, RERG, REV3L, RPRM, RSPO1, SERTM1, SFRP4, SFT2D2, SLC24A3,
SLC37A3, SLC7A3, SNCAIP, SSC5D, STK26, STRA6, SULF2, SYTL4, TAB3, TBC1D1, TBL1X, TCEAL4, TCF23, TEX15, TIPE3, TMEM123, TMEM158, TMEM200A, TMEM200B, TRPC4, TSHZ3, WT1, XKR5, ZDHHC14, ZNF516
